# UHRF1BP1L

Organism: Homo sapiens
Source: miEAA, NPInter mature

microRNAs (16):
- hsa-miR-106a-3p
- hsa-miR-106b-3p
- hsa-miR-125a-3p
- hsa-miR-125b-1-3p
- hsa-miR-142-3p
- hsa-miR-20b-3p
- hsa-miR-29a-3p
- hsa-miR-29b-2-5p
- hsa-miR-29c-3p
- hsa-miR-330-3p
- hsa-miR-4319
- hsa-miR-519d-3p
- hsa-miR-526b-3p
- hsa-miR-5590-3p
- hsa-miR-6835-3p
- hsa-miR-93-3p
